Gene set: TG(16:1(9Z)/18:3(9Z,12Z,15Z)/22:5(7Z,10Z,13Z,16Z,19Z))
Species: Homo sapiens
Database: Harmonizome dataset HMDB Metabolites of Enzymes
Link: http://www.hmdb.ca/metabolites/HMDB48938
Set type: metabolite
Association: protein-metabolite associations by manual literature curation
Measurement: association by literature curation

Genes (34):
- APOA1 (apolipoprotein A1)
- APOA4 (apolipoprotein A4)
- APOA5 (apolipoprotein A5)
- APOB (apolipoprotein B)
- APOC3 (apolipoprotein C3)
- APOE (apolipoprotein E)
- CD36 (CD36 molecule (CD36 blood group))
- CEL (carboxyl ester lipase)
- CES1 (carboxylesterase 1)
- CETP (cholesteryl ester transfer protein)
- CPT1A (carnitine palmitoyltransferase 1A)
- CPT1B (carnitine palmitoyltransferase 1B)
- CPT2 (carnitine palmitoyltransferase 2)
- DGAT1 (diacylglycerol O-acyltransferase 1)
- DGAT2 (diacylglycerol O-acyltransferase 2)
- LIPA (lipase A, lysosomal acid type)
- LIPC (lipase C, hepatic type)
- LIPE (lipase E, hormone sensitive type)
- LIPF (lipase F, gastric type)
- LIPG (lipase G, endothelial type)
- LPL (lipoprotein lipase)
- MGLL (monoglyceride lipase)
- MOGAT1 (monoacylglycerol O-acyltransferase 1)
- MOGAT2 (monoacylglycerol O-acyltransferase 2)
- MOGAT3 (monoacylglycerol O-acyltransferase 3)
- MTTP (microsomal triglyceride transfer protein)
- P4HB (prolyl 4-hydroxylase subunit beta)
- PLB1 (phospholipase B1)
- PNLIP (pancreatic lipase)
- PNLIPRP1 (pancreatic lipase related protein 1)
- PNLIPRP2 (pancreatic lipase related protein 2 (gene/pseudogene))
- PNPLA3 (patatin like domain 3, 1-acylglycerol-3-phosphate O-acyltransferase)
- PNPLA4 (patatin like domain 4, phospholipase and triacylglycerol lipase)
- SLC27A1 (solute carrier family 27 member 1)
